Organism: Mus musculus
Source: miEAA, miRWalk GO mature

microRNAs (7):
- mmu-miR-107-3p
- mmu-miR-340-5p
- mmu-miR-17-5p
- mmu-miR-103-3p
- mmu-miR-19b-3p
- mmu-miR-301b-3p
- mmu-miR-297a-5p

microRNA set: GO0031295 t cell costimulation
